Organism: Homo sapiens
Source: Enrichr library Virus-Host PPI P-HIPSTer 2020
Set type: human proteins that interact, or are predicted to interact, with a virus or viral protein
Resource: http://phipster.org/

Genes (21):
- SFN (stratifin)
- YWHAH (tyrosine 3-monooxygenase/tryptophan 5-monooxygenase activation protein eta)
- EIF2AK2 (eukaryotic translation initiation factor 2 alpha kinase 2)
- NMT1 (N-myristoyltransferase 1)
- YWHAE (tyrosine 3-monooxygenase/tryptophan 5-monooxygenase activation protein epsilon)
- TUBB (tubulin beta class I)
- SRC (SRC proto-oncogene, non-receptor tyrosine kinase)
- YWHAB (tyrosine 3-monooxygenase/tryptophan 5-monooxygenase activation protein beta)
- YWHAQ (tyrosine 3-monooxygenase/tryptophan 5-monooxygenase activation protein theta)
- YWHAG (tyrosine 3-monooxygenase/tryptophan 5-monooxygenase activation protein gamma)
- SQSTM1 (sequestosome 1)
- UBD (ubiquitin like modifier D)
- EGFR (epidermal growth factor receptor)
- OC90 (otoconin 90)
- YWHAZ (tyrosine 3-monooxygenase/tryptophan 5-monooxygenase activation protein zeta)
- SUMO1 (small ubiquitin like modifier 1)
- CUL3 (cullin 3)
- GRB2 (growth factor receptor bound protein 2)
- ARHGEF4 (Rho guanine nucleotide exchange factor 4)
- UBC (ubiquitin C)
- RAD23B (RAD23 nucleotide excision repair protein B)

Set: Coxsackievirus A6 VP4 protein
